Organism: Mus musculus
Source: TFLink, small-scale evidence

Targets (1):
- Hoxa9 (homeobox A9): inferred by curator [TRRUST]; PMID 17183676, 29087512

Transcription factor: Cdx4 (caudal type homeobox 4)
